thyroid dyshormonogenesis 2A
Homo sapiens, Alliance of Genome Resources disease annotations

A familial thyroid dyshormonogenesis that has material basis in homozygous or compound heterozygous mutation in TPO on chromosome 2p25.3.

Identifier: DOID:0112186
Synonyms: congenital hypothyroidism due to dyshormonogenesis 2A; deficiency of iodide peroxidase; genetic defect in thyroid hormonogenesis 2A; iodide peroxidase deficiency; TDH2A; thyroid peroxidase deficiency
Parent terms: is a autosomal recessive disease; is a familial thyroid dyshormonogenesis
Evidence codes: IAGP association of genotype and phenotype

Associated genes (1):
- TPO (thyroid peroxidase): implicated, IAGP
